GO term: positive regulation of lymphocyte activation
Species: Danio rerio
Database: Gene Ontology annotations
Description: Any process that activates or increases the frequency, rate or extent of lymphocyte activation.
Identifier: GO:0051251
Synonyms: up regulation of lymphocyte activation; up-regulation of lymphocyte activation; upregulation of lymphocyte activation
Parent terms: is a positive regulation of leukocyte activation; is a regulation of lymphocyte activation
Regulates: positively regulates lymphocyte activation
Child terms with annotated genes: positive regulation of lymphocyte differentiation (5); positive regulation of lymphocyte proliferation (3); positive regulation of T cell activation (16); positive regulation of B cell activation (5)
Aspect: biological process
Evidence codes: IEA electronic annotation

Genes annotated directly (1):
- bcl6aa (BCL6 transcription repressor aa): involved in, IEA

Further genes annotated to more specific terms (22):
- ambra1a (autophagy and beclin 1 regulator 1a)
- ambra1b (autophagy and beclin 1 regulator 1b)
- b2m (beta-2-microglobulin)
- b2ml (beta-2-microglobulin, like)
- brd4 (bromodomain containing 4)
- ddx46 (DEAD-box helicase 46)
- dock8 (dedicator of cytokinesis 8)
- gpr183a (G protein-coupled receptor 183a)
- gpr183b (G protein-coupled receptor 183b)
- hspa4l (heat shock protein family A (Hsp70) member 4 like)
- kmt5b (lysine methyltransferase 5B)
- mhc2d4b (major histocompatibility complex class II d4b)
- mhc2d8.35a1 (major histocompatibility complex class II d8.35a1)
- mhc2d8.35b2 (major histocompatibility complex class II d8.35b2)
- mhc2d8.46a (major histocompatibility complex class II d8.46a)
- mhc2dbb (major histocompatibility complex class II DBB gene)
- mhc2dga (major histocompatibility complex class II DGA gene)
- mhc2dhb (major histocompatibility complex class II DHB gene)
- opa1 (OPA1 mitochondrial dynamin like GTPase)
- sash3 (SAM and SH3 domain containing 3)
- tp53bp1 (tumor protein p53 binding protein, 1)
- zmp:0000001006 (zmp:0000001006)
